Compound: GW301789X
Species: Homo sapiens
Database: Probes & Drugs

Targets (8):
- NTRK1 (neurotrophic receptor tyrosine kinase 1): biochemical pActivity 8.1; cellular pActivity 8.1
- CDK2 (cyclin dependent kinase 2): biochemical pActivity 5.14
- CCNA2 (cyclin A2): biochemical pActivity 5.14
- TTK (TTK protein kinase): inhibitor; biochemical pActivity 5.66
- MYLK3 (myosin light chain kinase 3): inhibitor; biochemical pActivity 6.76
- CCNA1 (cyclin A1): biochemical pActivity 5.14
- FLT3 (fms related receptor tyrosine kinase 3): inhibitor; biochemical pActivity 5.86
- TNIK (TRAF2 and NCK interacting kinase): inhibitor; biochemical pActivity 5.82
